Organism: Saccharomyces cerevisiae S288C
Source: Saccharomyces Genome Database phenotype annotations

Genes whose perturbation gives this phenotype (5):
- ATG32 (mitophagy protein ATG32): null, classical genetics, galactose-containing media, growth delayed with a long lag phase PMID:31811499
- IRT1 (ncRNA): null, classical genetics, elevated temperature (42°C), delayed growth during the early stages at high temperature relative to wt PMID:39230763
- TOP1 (DNA topoisomerase 1): null, classical genetics, extended lag phase of G1 synchronized cells, further exacerbated in the absence of FUN30 PMID:33141948
- ATG41 (Atg41p): null, classical genetics, galactose-containing media, growth delayed with a long lag phase PMID:31811499
- GEA1 (Arf family guanine nucleotide exchange factor GEA1): null, classical genetics, elevated temperature (42°C), delayed growth during the early stages at high temperature relative to wt PMID:39230763

Further genes annotated to more specific terms (1):
- NPA3 (GTPase NPA3)

Phenotype: vegetative growth: delayed
Growth under standard culture conditions (liquid or solid media).
Child terms with annotated genes: vegetative growth: delayed (sirolimus) (1)
